GOMF_TELOMERASE_INHIBITOR_ACTIVITY
Mus musculus, MSigDB 2026.2.Mm, GO molecular function

telomerase inhibitor activity

Exact source: GO:0010521

Members (8):
Mcrs1, Pif1, Ten1, Pot1b, Pot1a, Pinx1, Acd, Tnks
